positive regulation of transporter activity
Mus musculus, Gene Ontology annotations

Any process that activates or increases the activity of a transporter.

Identifier: GO:0032411
Synonyms: up regulation of transporter activity; up-regulation of transporter activity; upregulation of transporter activity
Parent terms: is a positive regulation of molecular function; is a positive regulation of transport
Child terms with annotated genes: positive regulation of ion transmembrane transporter activity (75); positive regulation of phospholipid scramblase activity (1); positive regulation of oxidative phosphorylation uncoupler activity (2)
Aspect: biological process
Evidence codes: IMP mutant phenotype

Genes annotated directly (2):
- Syngr3 (synaptogyrin 3): involved in, IMP PMID:19357284
- Kctd7 (potassium channel tetramerisation domain containing 7): involved in, IMP (positively regulates L-glutamine transport; has input Slc38a2) PMID:27742667

Further genes annotated to more specific terms (78):
- Adrb1 (adrenergic receptor, beta 1)
- Alox5 (arachidonate 5-lipoxygenase)
- Amigo1 (adhesion molecule with Ig like domain 1)
- Arc (activity regulated cytoskeletal-associated protein)
- Asic2 (acid-sensing ion channel 2)
- Asph (aspartate-beta-hydroxylase)
- Atp2a1 (ATPase, Ca++ transporting, cardiac muscle, fast twitch 1)
- Atp7a (ATPase, copper transporting, alpha polypeptide)
- Atpsckmt (ATP synthase C subunit lysine N-methyltransferase)
- Bmp4 (bone morphogenetic protein 4)
- Cacna2d1 (calcium channel, voltage-dependent, alpha2/delta subunit 1)
- Cacnb3 (calcium channel, voltage-dependent, beta 3 subunit)
- Cacnb4 (calcium channel, voltage-dependent, beta 4 subunit)
- Cacng2 (calcium channel, voltage-dependent, gamma subunit 2)
- Cacng3 (calcium channel, voltage-dependent, gamma subunit 3)
- Cacng4 (calcium channel, voltage-dependent, gamma subunit 4)
- Cacng8 (calcium channel, voltage-dependent, gamma subunit 8)
- Casq1 (calsequestrin 1)
- Chp1 (calcineurin-like EF hand protein 1)
- Clcn2 (chloride channel, voltage-sensitive 2)
- Cnksr3 (Cnksr family member 3)
- Coa8 (cytochrome c oxidase assembly factor 8)
- Cracr2a (calcium release activated channel regulator 2A)
- Ctss (cathepsin S)
- Dnm2 (dynamin 2)
- Edn1 (endothelin 1)
- Ednra (endothelin receptor type A)
- Ehd3 (EH-domain containing 3)
- Fgf13 (fibroblast growth factor 13)
- Fgf14 (fibroblast growth factor 14)
- Gper1 (G protein-coupled estrogen receptor 1)
- Hcn1 (hyperpolarization activated cyclic nucleotide gated potassium channel 1)
- Htr3a (5-hydroxytryptamine (serotonin) receptor 3A)
- Htr3b (5-hydroxytryptamine (serotonin) receptor 3B)
- Ikbkb (inhibitor of kappaB kinase beta)
- Kcna1 (potassium voltage-gated channel, shaker-related subfamily, member 1)
- Kcnc1 (potassium voltage gated channel, Shaw-related subfamily, member 1)
- Kcnc2 (potassium voltage gated channel, Shaw-related subfamily, member 2)
- Kcne1 (potassium voltage-gated channel, Isk-related subfamily, member 1)
- Kcne2 (potassium voltage-gated channel, Isk-related subfamily, gene 2)
- Kcne3 (potassium voltage-gated channel, Isk-related subfamily, gene 3)
- Kcnj11 (potassium inwardly rectifying channel, subfamily J, member 11)
- Kcnk3 (potassium channel, subfamily K, member 3)
- Kif5b (kinesin family member 5B)
- Lrrc26 (leucine rich repeat containing 26)
- Lrrc38 (leucine rich repeat containing 38)
- Lrrc52 (leucine rich repeat containing 52)
- Lrrc55 (leucine rich repeat containing 55)
- Myo5a (myosin VA)
- Nedd4l (neural precursor cell expressed, developmentally down-regulated gene 4-like)
- Nipsnap2 (nipsnap homolog 2)
- Nlgn3 (neuroligin 3)
- Ntsr1 (neurotensin receptor 1)
- Park7 (Parkinson disease (autosomal recessive, early onset) 7)
- Pirt (phosphoinositide-interacting regulator of transient receptor potential channels)
- Plcg2 (phospholipase C, gamma 2)
- Prkcd (protein kinase C, delta)
- Prkg1 (protein kinase, cGMP-dependent, type I)
- Ptafr (platelet-activating factor receptor)
- Reln (reelin)
- Rgn (regucalcin)
- S100a1 (S100 calcium binding protein A1)
- Scn1b (sodium channel, voltage-gated, type I, beta)
- Slc25a4 (solute carrier family 25 (mitochondrial carrier, adenine nucleotide translocator), member 4)
- Snap25 (synaptosomal-associated protein 25)
- Stac (src homology three (SH3) and cysteine rich domain)
- Stac2 (SH3 and cysteine rich domain 2)
- Stac3 (SH3 and cysteine rich domain 3)
- Stim1 (stromal interaction molecule 1)
- Stim2 (stromal interaction molecule 2)
- Stimate (STIM activating enhancer)
- Strit1 (small transmembrane regulator of ion transport 1)
- Tcaf1 (TRPM8 channel-associated factor 1)
- Tesc (tescalcin)
- Trpc6 (transient receptor potential cation channel, subfamily C, member 6)
- Vmp1 (vacuole membrane protein 1)
- Wnk2 (WNK lysine deficient protein kinase 2)
- Wnk3 (WNK lysine deficient protein kinase 3)
